Organism: Gallus gallus
Source: Gene Ontology annotations
Aspect: molecular function
Evidence codes: IBA biological aspect of ancestor; IEA electronic annotation

Genes annotated directly (2):
- RECK (reversion inducing cysteine rich protein with kazal motifs): enables, IBA; IEA
- AHSG (alpha 2-HS-glycoprotein): enables, IBA; IEA

Genes annotated directly: enables, IEA (38):
AMBP, WFIKKN1, COL28A1, LOC107051508, A2M, APLP2, COL6A3, A2ML1, TFPI2, SPINT4, PAPLN, SPINT1, C4, PSMF1, APP, THBS1, C4A, WFIKKN2, CSTA, P20740, A2ML3, SERPINF2, A2ML2, OVS4B, CD109,
TFPI, CSTB, FURIN, C5, KNG1, COL7A1, A0A8V0X8L8, LOC424167, USP14, OVOS4A, CPAMD8, LOC416696, A0A8V0YTE6

Further genes annotated to more specific terms (95):
A0A8V0Y5Z7, A0A8V0YII4, AGRN, AGT, BIN1, BIRC6, BIRC8, CAPN2, CAST, CFI, CRB2, CRIM1, CST3, CST7, FAM210A, FETUB, FST, FSTL1, FSTL3, FSTL4, FSTL5, GAPDH, HRG, HTRA1, HTRA3,
IGFBP7, ITIH2, ITIH3, ITIH5, ITIH6, KAZALD1, LOC100859272, LOC101749216, LOC101749502, LOC101749628, LOC107049127, LOC121107687, LOC769726, LXN, NGF, OVALX, OVALY, P85000, PTTG2, R4GLT1, RARRES1, SERPINA1, SERPINA10, SERPINB1, SERPINB10A,
SERPINB10B, SERPINB12, SERPINB2, SERPINB5, SERPINC1, SERPIND1, SERPINE2, SERPINE3, SERPINF1, SERPING1, SERPINH1, SERPINI1, SLCO1A2, SLCO1B1, SLCO1B3, SLCO1C1, SLCO2A1, SLCO2B1, SLCO3A1, SLCO4A1, SLCO4C1, SLCO5A1, SMOC1, SMOC2, SORL1,
SPARC, SPARCL1, SPIA3, SPIA4, SPIA5, SPIA9, SPINK2, SPINK4, SPINK5, SPINK7, SPOCK1, SPOCK2, SPOCK3, TF, TIMP2, TIMP3, TIMP4, TMEFF1, TMEFF2, WFDC2

GO term: endopeptidase inhibitor activity
Binds to and stops, prevents or reduces the activity of an endopeptidase.
Identifier: GO:0004866
Parent terms: is a peptidase inhibitor activity; is a endopeptidase regulator activity
Child terms with annotated genes: serine-type endopeptidase inhibitor activity (95); cysteine-type endopeptidase inhibitor activity (16); metalloendopeptidase inhibitor activity (11); aspartic-type endopeptidase inhibitor activity (5)
